Compound: WAY-384204
Species: Homo sapiens
Database: Probes & Drugs

Targets (4):
- FBXO3 (F-box protein 3): biochemical pActivity 4.55
- MEN1 (menin 1): biochemical pActivity 4.85
- KMT2A (lysine methyltransferase 2A): biochemical pActivity 4.85
- RORC (RAR related orphan receptor C): biochemical pActivity 4.8
